# PMC10114614-Table3.XLSX-Sheet1-AC N Down

Organism: Homo sapiens
Source: Enrichr library Rummagene signatures
Set type: gene sets mined from supplementary tables of open-access papers
Resource: https://rummagene.com/

Labelled down (140):
ABCB1 ACAA1 ACADM ACADS ACSS2 ACY1 ADD1 ADD3 ADH1A ADH1B ADH1C AKR1B10 AKR1B15 AKR1C1 AKR1C2 AKR1C3 AKR1C4 ALDH1A1 ALDOB AMY1A AMY1B AMY1C AMY2A AMY2B ANPEP
AOC1 AOC3 APPL2 ARFIP1 ATP1B1 BCAS1 BDH2 CDH1 CDH17 CDHR2 CELA2A CELA2B CES2 CHGA CMBL CNDP2 COX4I1 COX5A COX5B COX7A1 CRYL1 CTBP1 CTNND1 CTRC CYB5A
CYBRD1 DDC DERL1 DHRS11 DPEP1 ECHDC2 ELMO3 EPB41L1 EPB41L3 ESRP1 ETHE1 FABP6 GCG GP2 GPD1 HKDC1 HSD11B2 HSD17B2 HSD17B4 IQGAP2 ITLN1 ITLN2 JCHAIN KLC4 KRT19
L1CAM LGALS4 LIMA1 LRRFIP2 LSM1 LUZP1 MAOA MAPK3 MATN2 MEP1A MISP MT-CO2 MYO1A MYO1D NAAA NDUFA6 NDUFB1 NDUFB4 NDUFS1 NHERF1 OGN OTC PAPSS1 PAPSS2 PBLD
PCSK1N PDLIM1 PLS1 PRELP PRODH PRSS1 PRSS2 PRSS3 PRSS3P2 RBM15 REEP6 REG3A REG3G RETSAT RPS6KA1 SEC63 SI SNAP23 SORBS2 SUCLG2 SULT1B1 TJP3 TKFC TPPP3 TST
TTC38 UBR4 UGDH UGT2A3 UGT2B10 UGT2B11 UGT2B15 UGT2B17 UGT2B28 UGT2B4 UGT2B7 USH1C VIL1 VILL ZG16

Study: PMC10114614
